Organism: Caenorhabditis elegans
Source: Alliance of Genome Resources disease annotations
Evidence codes: IEA electronic annotation

Associated genes (1):
- lsm-1 (U6 snRNA-associated Sm-like protein LSm1): implicated via orthology, IEA based on LSM1 (Hsa)

Disease: FICUS syndrome
An autosomal recessive intellectual developmental disorder characterized by dysmorphic facial features, impaired intellectual development, and multisystem features including cardiovascular, urogenital, skeletal, gastrointestinal, and ophthalmologic abnormalities that has material basis in homozygous mutation in the LSM1 gene on chromosome 8p11.
Identifier: DOID:0070793
Synonyms: facial dysmorphism, impaired intellectual development, and cardiac, urogenital, and skeletal anomalies; FICUS
Parent terms: is a autosomal recessive intellectual developmental disorder; is a bone development disease; is a heart disease; is a Facies; is a Urogenital Abnormalities
